Dnmt1 (DNA methyltransferase 1)
Rattus norvegicus, TransmiR v3, literature

Repressed microRNAs (1):
- rno-mir-152: H9c2, Luciferase reporter assay; PMID 35149775
